# GOBP_ADIPONECTIN_ACTIVATED_SIGNALING_PATHWAY

Organism: Mus musculus
Source: MSigDB 2026.2.Mm, GO biological process

adiponectin-activated signaling pathway

Members (9):
- Acsl1 (acyl-CoA synthetase long-chain family member 1)
- Adipoq (adiponectin, C1Q and collagen domain containing)
- Adipor1 (adiponectin receptor 1)
- Adipor2 (adiponectin receptor 2)
- Appl1 (adaptor protein, phosphotyrosine interaction, PH domain and leucine zipper containing 1)
- Appl2 (adaptor protein, phosphotyrosine interaction, PH domain and leucine zipper containing 2)
- Csnk2b (casein kinase 2, beta polypeptide)
- Prkaa2 (protein kinase, AMP-activated, alpha 2 catalytic subunit)
- Slc27a1 (solute carrier family 27 (fatty acid transporter), member 1)

Exact source: GO:0033211
